TTF1 (transcription termination factor 1)
Homo sapiens, ChEA3 tissue library, colon

Content: genes co-expressed with the factor in samples of this tissue

Co-expressed genes (300):
GMPS, CKAP2L, WDCP, BLM, DDX31, SMC3, ERCC3, TOPBP1, WDR43, KIF2C, SMIM13, DTL, NCAPG, ORC1, TAF5, CDCA4, SUPT16H, CDC6, FBXO45, CKAP5, ZNF367, RFWD3, CCNB1, NAA15, BAZ1B,
DHX9, SET, PRC1, BUB1, GTF2F2, CDC7, CCDC43, EARS2, PCGF6, XRCC5, KIF4A, MSH2, UHRF1, NUDT5, EXO1, MATR3, CCT7, TPX2, NCAPG2, GTPBP4, SRRD, RRM1, RRP1B, ARHGAP11A, PRPF4,
POLE3, SLBP, UTP18, XPO5, MSH6, IPO5, RAD23B, KIF23, CENPF, TRAP1, ABCF2, MRM3, PARP1, MCM4, PPM1G, WDR3, PLK4, PPAT, CSE1L, IPO7, CLSPN, HAUS6, CBX2, AHCTF1, DNAJC9,
CKAP2, ENTR1, SHCBP1, SMC4, DLGAP5, PAX9, TTC27, CCT6A, NAT10, UTP14A, USP1, SAE1, XRN2, EXOSC9, SNW1, DHX37, SSRP1, MCM10, BIRC5, CKS2, SERBP1, ATP6V1E2, MCM3, ICE1, RBAK,
SGO2, PUS7, MCM2, GTF3C4, DDX21, CHAF1A, TCP1, ALKBH8, RPA1, NEDD1, RACGAP1, PTPN11, TXLNG, DDIAS, POLR1E, KPNB1, GINS1, HNRNPK, TTI1, KIF14, BICD2, CDCA5, CDC25A, KDM1A, PGBD1,
NCAPD3, CDK1, KIF11, CCT2, XPO1, TRIM37, DCLRE1A, CENPA, PSIP1, EFTUD2, ANAPC1, QSOX2, MCMBP, WDR75, PARP2, DEPDC1B, WDR5, MCIDAS, LDHB, ZNF398, UBFD1, RFC3, NCAPD2, ZNF146, ELAC2,
KNSTRN, PSMD14, CEP55, PGAM5, POLR2B, DNMT1, RUVBL1, EIF2S1, C4orf46, PDCD2, HEATR6, FAF2, GEMIN5, SNRNP48, PAK1IP1, NOC3L, RFC1, DHX30, AGPAT5, DDX10, TFDP1, POLR3H, CCT8, DBF4, LMNB1,
MCM7, CBFB, ESF1, PBK, ERCC6L, PHF6, DDX46, TNPO3, MAK16, MCM6, RARS1, NCAPH, CDCA2, THOC3, AC004381.6, CPAP, PHKA1, C1QBP, TCOF1, ZNF670, RUMY4, STIP1, TGS1, DHX33, CCNF,
CAMSAP1, POP1, PAXIP1, CCNE1, GEMIN4, NUSAP1, CENPO, EIF3A, RAN, EZH2, NEMP1, SPAG5, KPNA2, CNOT7, MCTS2, NOP2, NIFK, MAD2L1, TXNRD3, PNO1, LRRC58, BRD7, AFG2B, GTSE1, FAF1,
INTS7, TMPO, ZNF286A, KIF18A, NUP188, ZNF202, CHEK1, DHX40, MTHFD1L, ILF2, AUNIP, CAPRIN1, HOXC13, SMG8, NUP205, TYW3, POLR1B, NUF2, CENPE, CCT5, EXOSC2, CDK4, ADSL, DNAJC2, SRSF1,
RBBP8, CDC25C, CCT3, SEPHS1, POMGNT2, GINS2, EIF3M, USP5, RFXAP, DBIL5P, CDK2, SF3B3, IPO9, TMX2P1, NOP14, ZNF416, DLX1, NME1, ZNF48, ZBTB39, AADAT, NUP93, RPA2, ZNF280C, ZMYND19,
SCML2, PRIM1, TEX10, KNL1, RBM12, ETAA1, KIF24, PTDSS1, CHD4, CCNB3, SNRPB, SLC39A6, RIOK1, AK3P3, PFN2, RPF2, E2F7, FOXM1, NUP160, MIS18A, SASS6, NONO, CIP2A, CDK5RAP2, NT5C3B
